Organism: Rattus norvegicus
Source: Rat Genome Database disease ontology annotations
Evidence codes: ISO sequence orthology

Genes annotated directly (1):
- Trdn (triadin): ISO from OMIM; ISO from ClinVar PMID:16199547

Disease: catecholaminergic polymorphic ventricular tachycardia 5
A catecholaminergic polymorphic ventricular tachycardia that is characterized by autosomal recessive inheritance and has material basis in homozygous or compound heterozygous mutation in the TRDN gene on chromosome 6q22.
Identifier: DOID:0060679
Synonyms: CARDAR; cardiac arrhythmia syndrome, with or without skeletal muscle weakness; catecholaminergic polymorphic ventricular tachycardia 5, with or without muscle weakness; CPVT5; CVPT5
Parent terms: is a catecholaminergic polymorphic ventricular tachycardia; is a Muscle Weakness
